positive regulation of cell population proliferation
Homo sapiens, Harmonizome dataset GO Biological Process Annotations 2023

Any process that activates or increases the rate or extent of cell proliferation. (Gene Ontology, GO_0008284)

Link: http://amigo.geneontology.org/amigo/term/GO_0008284
Set type: biological process
Association: gene-biological process associations from curated gene annotations
Measurement: association by literature curation

Genes (484):
ACER2, ACER3, ACTB, ACTL6A, ACTL6B, ADAM10, ADAM17, ADRA1D, ADRA2A, AGT, AIF1, AKR1B1, AKR1C2, AKR1C3, AKT1, AKT2, AMH, AQP1, AQP11, AREG, ASH2L, ASIC2, AVPR1A, BAD, BAMBI,
BCL2, BCL7A, BCL7B, BCL7C, BICRA, BICRAL, BIRC5, BMI1, BMP10, BMP2, BMP4, BMP5, BMP6, BMPR1A, BRD9, BST1, BST2, BTC, C5AR1, C8orf17, CACUL1, CALR, CAPN1, CAPNS1, CCAR1,
CCDC117, CCKBR, CCL14, CCL5, CCN4, CCNA2, CCND2, CCPG1, CD47, CD74, CD81, CD86, CDC123, CDC25B, CDC7, CDCA7L, CDH13, CDK2, CDK4, CDK6, CDKN1A, CEACAM6, CEP131, CEP43, CGA,
CHP2, CHRD, CHRNA7, CIAO1, CIB1, CLCF1, CLDN5, CLEC11A, CLEC7A, CNBP, CNOT6, CNOT6L, CNOT7, CNOT8, CNTF, COPS9, COX17, CR1, CRIPTO, CRKL, CRLF1, CRLF2, CSF1, CSF1R, CSF2,
CSF2RA, CSF2RB, CSF3, CSNK2A1, CSNK2A3, CTF1, CTSH, CUL3, CX3CL1, CXCL5, CXCR2, DBF4B, DDR2, DDRGK1, DERL2, DHPS, DHX9, DISP3, DLL1, DLL4, DNAJA2, DOT1L, DPP4, DYNAP, E2F1,
EAPP, EDN1, EDN2, EDN3, EFNB2, EGF, EGFR, EGR4, ELANE, EMP2, EPCAM, EPGN, EPHA1, EPHA4, EPO, EPOR, ERBB2, ERBB3, ERBB4, EREG, ESM1, EZH2, F2R, FASTKD4, FBXO5,
FER, FGF1, FGF10, FGF16, FGF17, FGF18, FGF19, FGF2, FGF20, FGF21, FGF22, FGF23, FGF3, FGF4, FGF5, FGF6, FGF7, FGF8, FGF9, FGFR1, FGFR2, FGFR3, FGFR4, FLT3, FLT3LG,
FLT4, FN1, FOLR2, FOSL1, FOXM1, FOXP1, FSHB, FTMT, FXN, FZD9, GAB2, GAREM1, GAS6, GCNT2, GDF9, GDNF, GHRH, GHRHR, GID8, GJA1, GLI1, GLP2R, GNAI2, GPER1, GREM1,
GRK5, GRN, HAS2, HBEGF, HCK, HCLS1, HDAC1, HDAC2, HDAC4, HES1, HES5, HILPDA, HMGA2, HMGN5, HMOX1, HNRNPU, HOXC10, HPSE, HRAS, HTR1A, HTR2B, HYAL1, ID2, IFNG, IGF1,
IGF1R, IGF2, IL11, IL11RA, IL12RB2, IL15, IL18, IL1B, IL2, IL21, IL3, IL31RA, IL34, IL4, IL5RA, IL6, IL6R, IL6ST, IL7, IL7R, IL9, INS, INSL4, INSM1, INSR,
IRS1, IRS2, ITGAV, ITGAX, ITGB1BP1, JAK2, KDM1A, KDM4C, KDR, KIF14, KIF20B, KITLG, KMT2D, KRAS, KRT6A, LACRT, LAMB1, LAMC1, LAMC2, LEF1, LGMN, LIF, LIFR, LIG4, LRP5,
LTF, LYN, MAP3K3, MAPK15, MARCHF7, MATK, MAZ, MCTS1, MDK, MDM2, MECP2, MEF2C, MEGF10, MEIS1, MEIS2, MEIS3P1, MEIS3P2, MLXIPL, MST1R, MVD, MYC, NACC1, NAMPT, NANOG, NANOGP8,
NAP1L1, NCCRP1, NDUFS4, NES, NKX2-5, NKX2-6, NKX3-1, NME1, NME2, NOD2, NODAL, NOP2, NOTCH1, NOX1, NPM1, NR4A3, NRG1, NTF3, NTRK2, NTRK3, OSM, OSMR, OSR2, OXSR1, PAK1,
PAX2, PDCD10, PDGFA, PDGFB, PDGFC, PDGFD, PDGFRA, PDGFRB, PFDN1, PGF, PHB1, PHIP, PID1, PIM1, PKHD1, PLA2G1B, PLA2G2C, POU3F2, POU3F3, PRAME, PRC1, PRDX3, PRKCH, PRKCI, PRL,
PRMT1, PROX1, PRTN3, PTEN, PTGFR, PTHLH, PTK2, PTK2B, PTN, PTPN6, PTPRC, RAB25, RARA, RASSF10, RBPJ, RBPMS2, REG1A, REG1B, REG3A, REG3G, RELA, RHOG, RNF187, ROMO1, RPL17,
RPRD1B, RPS15A, RPS4X, RPS6, RPS9, RTKN2, S100A13, S100A6, S100B, S1PR2, S1PR3, SAPCD2, SCAND3, SCN5A, SCX, SDCBP, SERPINB3, SERPINF2, SERTAD1, SFRP1, SFRP2, SHANK2, SHC1, SHH, SINHCAF,
SIRPG, SIRT1, SIRT6, SIX2, SLAMF1, SLC25A33, SLC25A5, SLC35F6, SMARCA2, SMARCA4, SMARCC1, SMARCD1, SOX11, SOX15, SOX4, SOX8, SOX9, SPDYA, SPHK1, SRPK2, SS18, SSR1, STAMBP, STAT1, STX3,
STX4, TBC1D8, TBX1, TBX2, TBX20, TBX3, TCF7L2, TCIRG1, TCL1A, TERT, TFAP2B, TGFA, TGFB1, TGFB2, TGFB3, TGFBR1, TGFBR2, TGFBR3, THBS1, THPO, TIAM1, TIMP1, TIPIN, TJP1, TMEM119,
TMEM250, TNF, TNFRSF11A, TNFSF13, TNFSF4, TNXB, TOX, TRPM4, TSC22D1, TSHR, TSLIG3A, TSLIG3B, TSLP, TSPAN31, TSPYL5, TTK, UFL1, VEGFA, VEGFC, VEGFD, VIP, VIPR1, WNT1, WNT2, WNT3A,
WNT5A, WWTR1, XBP1, YAP1, ZFPM2, ZNF16, ZNF268, ZNF304, ZNF703
